# regulation of nephron tubule epithelial cell differentiation

Organism: Rattus norvegicus
Source: Gene Ontology annotations
Aspect: biological process
Evidence codes: ISO sequence orthology

Any process that modulates the frequency, rate or extent of nephron tubule epithelial cell differentiation.

Genes annotated directly (2):
- Ctnnb1 (catenin beta 1): involved in, ISO
- Gata3 (GATA binding protein 3): involved in, ISO

Further genes annotated to more specific terms (9):
Yap1 Lhx1 Fat4 Cd24 Pax2 Prom1 Osr1 Lif Wwtr1

Identifier: GO:0072182
Parent terms: is a regulation of epithelial cell differentiation involved in kidney development
Regulates: regulates nephron tubule epithelial cell differentiation
Child terms with annotated genes: negative regulation of nephron tubule epithelial cell differentiation (1); regulation of metanephric nephron tubule epithelial cell differentiation (5); positive regulation of nephron tubule epithelial cell differentiation (3)
